Organism: Rattus norvegicus
Source: Alliance of Genome Resources disease annotations
Evidence codes: IEA electronic annotation

Associated genes (1):
- Stub1 (STIP1 homology and U-box containing protein 1): implicated via orthology, IEA based on STUB1 (Hsa)

Disease: cerebellar ataxia type 48
An autosomal dominant cerebellar ataxia characterized by mid-adult onset of gait ataxia and/or cognitive-affective symptoms that has material basis in heterozygous mutation in the STUB1 gene on chromosome 16p13.3.
Identifier: DOID:0111746
Synonyms: SCA48; spinocerebellar ataxia 48
Parent terms: is a autosomal dominant cerebellar ataxia
